Organism: Mus musculus
Source: miEAA, GO Annotations indirect mature

microRNAs (18):
- mmu-miR-17-5p
- mmu-miR-664-3p
- mmu-miR-181a-5p
- mmu-miR-874-3p
- mmu-miR-574-5p
- mmu-miR-20b-5p
- mmu-miR-20a-5p
- mmu-miR-362-5p
- mmu-miR-125a-5p
- mmu-miR-93-5p
- mmu-miR-106a-5p
- mmu-miR-291b-3p
- mmu-miR-106b-5p
- mmu-miR-1199-5p
- mmu-miR-301b-3p
- mmu-miR-124-3p
- mmu-miR-669d-5p
- mmu-miR-125b-5p

microRNA set: regulation of glycogen catabolic process (GO:0005981)
